GO Molecular Function Annotations 2025
Organism: Homo sapiens
Source: Harmonizome
curated annotations of genes with molecular functions

K11-linked polyubiquitin modification-dependent protein binding: MINDY2
carnosine synthase activity: CARNS1
  Catalysis of the reaction: ATP + L-histidine + beta-alanine = AMP + diphosphate + carnosine. (Gene Ontology, GO_0047730)
1-acylglycerophosphoethanolamine O-acyltransferase activity: LPCAT3, LPCAT4, MBOAT1, MBOAT2
bis(5'-nucleosyl)-tetraphosphatase (symmetrical) activity: NUDT2
  Catalysis of the reaction: P(1),P(4)-bis(5'-adenosyl) tetraphosphate + H(2)O = 2 ADP + 2 H(+). (Gene Ontology, GO_0008803)
interleukin-10 receptor binding: IL10
  Interacting selectively and non-covalently with the interleukin-10 receptor. (Gene Ontology, GO_0005141)
histamine N-methyltransferase activity: HNMT
  Catalysis of the reaction: S-adenosyl-L-methionine(1+) + histamine = N(tau)-methylhistamine + S-adenosyl-L-homocysteine + H(+). (Gene Ontology, GO_0046539)
adrenomedullin binding: CALCRL, RAMP2
2-alkenal reductase [NAD(P)+] activity: PTGR1
histamine receptor activity: DHX34, HRH2, HRH3, HRH4, HTR6
  Combining with histamine to initiate a change in cell activity. Histamine is a physiologically active amine, found in plant and animal tissue and released from mast cells as part of an allergic reaction in humans. (Gene Ontology, GO_0004969)
NAD+ nucleosidase activity, cyclic ADP-ribose generating: CD38, PGAP1, SARM1
epoxide hydrolase activity: ALOX12, EPHX1, EPHX2, EPHX3, LTA4H, RNPEP
  Catalysis of the reaction: an epoxide + H2O = a glycol. (Gene Ontology, GO_0004301)
protein ADP-ribosyltransferase-substrate adaptor activity: DTX3L, NMNAT1, NMNAT2, ZNF83
D3 vitamins binding: CYP2R1, GC, VDR
  Interacting selectively and non-covalently with D3 vitamins. (Gene Ontology, GO_1902271)
Rho GDP-dissociation inhibitor activity: ARHGDIA, ARHGDIB, ARHGDIG
  Prevents the dissociation of GDP from the small GTPase Rho, thereby preventing GTP from binding. (Gene Ontology, GO_0005094)
3-hydroxypropionyl-CoA dehydratase activity: ECHS1
myosin I binding: PYCARD
osmolarity-sensing monoatomic cation channel activity: SCN7A, TMEM63A, TMEM63B, TMEM63C
cyclic-GMP-AMP hydrolase activity: ENPP1
cystathionine beta-synthase activity: LOC102724560
tRNA (adenine(9)-N1)-methyltransferase activity: TRMT10C
interleukin-12 beta subunit binding: IL12A
  Interacting selectively and non-covalently with the beta subunit of interleukin-12. (Gene Ontology, GO_0042163)
interleukin-11 receptor binding: IL11
  Interacting selectively and non-covalently with the interleukin-11 receptor. (Gene Ontology, GO_0005142)
D-amino-acid oxidase activity: DAO, DDO
  Catalysis of the reaction: a D-amino acid + H2O + O2 = a 2-oxo acid + NH3 + hydrogen peroxide. (Gene Ontology, GO_0003884)
inositol 5-diphosphate pentakisphosphate 5-kinase activity: IP6K1, IP6K2, IP6K3
methionyl-initiator methionine tRNA binding: EIF2S3
deoxycytidine kinase activity: DCK, TK2
  Catalysis of the reaction: NTP + deoxycytidine = NDP + CMP. (Gene Ontology, GO_0004137)
tRNA (L-threonylcarbamoyladenosine(37)-C2) methyltransferase activity: TRMO
malonyl-CoA synthetase activity: ACSF3
  Catalysis of the reaction: malonate + ATP + coenzyme A = malonyl-CoA + AMP + diphosphate. (Gene Ontology, GO_0090409)
exoribonuclease II activity: DIS3L, HELZ2
  Catalysis of the reaction: RNA + H2O = 5'-phosphomononucleotides. Cleaves RNA in the 3' to 5' direction. (Gene Ontology, GO_0008859)
protein carboxyl O-methyltransferase activity: DCPH1, ICMT, LCMT1, PCMT1, PCMTD1, PCMTD2
  Catalysis of the transfer of a methyl group to a carboxyl group on a protein. (Gene Ontology, GO_0051998)
